GO term: phospholipase activator activity
Species: Drosophila melanogaster
Database: Gene Ontology annotations
Description: Binds to and increases the activity of a phospholipase, an enzyme that catalyzes of the hydrolysis of a glycerophospholipid.
Identifier: GO:0016004
Parent terms: is a lipase activator activity
Aspect: molecular function
Evidence codes: IGI genetic interaction; IMP mutant phenotype; IPI physical interaction

Genes annotated directly (2):
- Galphaq (G protein alpha subunit q): enables, IPI with norpA PMID:10644758; IGI with rdgB PMID:7946351; IGI with norpA PMID:7946351
- Gbeta76C (G protein beta subunit 76C): enables, IMP PMID:7759511
